Set: Congenital mesoblastic nephroma ORPHA:2665
Species: Homo sapiens
Database: Enrichr library Orphanet Augmented 2021
Set type: genes associated with a disease
Resource: http://www.orphadata.org/

Genes (102):
- HTN1 (histatin 1)
- KCNMB1 (potassium calcium-activated channel subfamily M regulatory beta subunit 1)
- ZNF506 (zinc finger protein 506)
- ABCA9 (ATP binding cassette subfamily A member 9)
- SCRG1 (stimulator of chondrogenesis 1)
- ZNF280D (zinc finger protein 280D)
- ZNF333 (zinc finger protein 333)
- NTRK3 (neurotrophic receptor tyrosine kinase 3)
- FCRL5 (Fc receptor like 5)
- MS4A6A (membrane spanning 4-domains A6A)
- RC3H1 (ring finger and CCCH-type domains 1)
- NEGR1 (neuronal growth regulator 1)
- RPAP2 (RNA polymerase II associated protein 2)
- GAS7 (growth arrest specific 7)
- CIITA (class II major histocompatibility complex transactivator)
- CFLAR (CASP8 and FADD like apoptosis regulator)
- HOOK3 (hook microtubule tethering protein 3)
- RABGAP1L (RAB GTPase activating protein 1 like)
- ADCY2 (adenylate cyclase 2)
- ST8SIA1 (ST8 alpha-N-acetyl-neuraminide alpha-2,8-sialyltransferase 1)
- HACD4 (3-hydroxyacyl-CoA dehydratase 4)
- ZC3H11D (zinc finger CCCH-type containing 11D)
- TOGARAM2 (TOG array regulator of axonemal microtubules 2)
- XAF1 (XIAP associated factor 1)
- ZNF26 (zinc finger protein 26)
- CCDC144A (coiled-coil domain containing 144A)
- KCNB1 (potassium voltage-gated channel subfamily B member 1)
- ELMO1 (engulfment and cell motility 1)
- APOL4 (apolipoprotein L4)
- ADAM28 (ADAM metallopeptidase domain 28)
- CLN5 (CLN5 lysosomal BMP synthase)
- ZBTB20 (zinc finger and BTB domain containing 20)
- AAK1 (AP2 associated kinase 1)
- ZNF264 (zinc finger protein 264)
- PHACTR1 (phosphatase and actin regulator 1)
- ADAM32 (ADAM metallopeptidase domain 32)
- SMAD2 (SMAD family member 2)
- POU5F2 (POU domain class 5, transcription factor 2)
- ZNF493 (zinc finger protein 493)
- CYP46A1 (cytochrome P450 family 46 subfamily A member 1)
- C12orf76 (chromosome 12 open reading frame 76)
- ZNF154 (zinc finger protein 154)
- CELF2 (CUGBP Elav-like family member 2)
- ZEB2 (zinc finger E-box binding homeobox 2)
- NOPCHAP1 (NOP protein chaperone 1)
- ATP10B (ATPase phospholipid transporting 10B (putative))
- UNC80 (unc-80 subunit of NALCN channel complex)
- FBXL20 (F-box and leucine rich repeat protein 20)
- INO80D (INO80 complex subunit D)
- CACNA1A (calcium voltage-gated channel subunit alpha1 A)
- NCOA1 (nuclear receptor coactivator 1)
- QTMAN (queuosine-tRNA mannosyltransferase)
- CDKL5 (cyclin dependent kinase like 5)
- ANKRD12 (ankyrin repeat domain 12)
- CFAP69 (cilia and flagella associated protein 69)
- BRD10 (bromodomain containing 10)
- CCDC122 (coiled-coil domain containing 122)
- ZNF814 (zinc finger protein 814)
- MROH7 (maestro heat like repeat family member 7)
- GALR1 (galanin receptor 1)
- XKR4 (XK related 4)
- ZNF471 (zinc finger protein 471)
- KLF8 (KLF transcription factor 8)
- REL (REL proto-oncogene, NF-kB subunit)
- WDPCP (WD repeat containing planar cell polarity effector)
- BAZ2B (bromodomain adjacent to zinc finger domain 2B)
- GBP4 (guanylate binding protein 4)
- RYR3 (ryanodine receptor 3)
- HMBOX1 (homeobox containing 1)
- FBXO15 (F-box protein 15)
- TMEM212 (transmembrane protein 212)
- KCNJ6 (potassium inwardly rectifying channel subfamily J member 6)
- MBD5 (methyl-CpG binding domain protein 5)
- AP000769
- VPS13C (vacuolar protein sorting 13 homolog C)
- BCLAF3 (BCLAF1 and THRAP3 family member 3)
- DOCK10 (dedicator of cytokinesis 10)
- ZMAT1 (zinc finger matrin-type 1)
- TRAPPC3L (trafficking protein particle complex subunit 3L)
- KMT2E (lysine methyltransferase 2E (inactive))
- CCDC30 (coiled-coil domain containing 30)
- CAMK1D (calcium/calmodulin dependent protein kinase ID)
- ASPA (aspartoacylase)
- ATP9B (ATPase phospholipid transporting 9B)
- ARHGAP26 (Rho GTPase activating protein 26)
- AGO3 (argonaute RISC catalytic component 3)
- MTMR10 (myotubularin related protein 10)
- ETV6 (ETS variant transcription factor 6)
- CD84 (CD84 molecule)
- ZC3H6 (zinc finger CCCH-type containing 6)
- RASSF2 (Ras association domain family member 2)
- PARP15 (poly(ADP-ribose) polymerase family member 15)
- USF3 (upstream transcription factor family member 3)
- TNRC6B (trinucleotide repeat containing adaptor 6B)
- ZDHHC15 (zDHHC palmitoyltransferase 15)
- ZNF347 (zinc finger protein 347)
- ARHGAP15 (Rho GTPase activating protein 15)
- FAM228B (family with sequence similarity 228 member B)
- HNRNPA1P54 (heterogeneous nuclear ribonucleoprotein A1 pseudogene 54)
- SHISA9 (shisa family member 9)
- CYSLTR1 (cysteinyl leukotriene receptor 1)
- PCDHA4 (protocadherin alpha 4)
